Organism: Nakaseomyces glabratus CBS 138
Source: Gene Ontology annotations
Aspect: molecular function
Evidence codes: IEA electronic annotation

Genes annotated directly (1):
- ASC1 (40S ribosomal protein RACK1 ASC1): enables, IEA

GO term: translation regulator activity
Any molecular function involved in the regulation of initiation, activation, perpetuation, repression or termination of polypeptide synthesis at the ribosome.
Identifier: GO:0045182
Parent terms: is a molecular_function
